# YWHAZ (tyrosine 3-monooxygenase/tryptophan 5-monooxygenase activation protein zeta)

Organism: Homo sapiens
Source: ChIP-Atlas target genes
Method: ChIP-seq peaks within 1 kb of the transcription start site, averaged over public experiments; at most 1,000 genes are listed

Genes ranked by mean peak score (1000):
SPATC1L, KMT2A, SP2, KATNB1, ARRDC4, DOLPP1, BMAL1, P4HB, TEPSIN, NDUFAF8, MTRNR2L8, BABAM1, DNM2, RFX1, UBE2C, NLK, ARID4A, ALKBH7, CHCHD6, PGP, TOP2A, RAB5B, SKA2, PRR11, ZSWIM4,
TOM1L2, DRC3, EVI5L, CNOT1, FAAP24, CEP89, TDRKH, STIP1, TMEM94, GOT1, ZNF687, OSBP, KDM4B, HNRNPC, HDGFL2, ZNF143, ATP5F1B, PRKACA, MPV17L2, TMEM60, PHTF2, EIF2AK3, ZNF775, SNX12, GPR108,
PRR14, NEK10, ZNF77, G3BP1, CDC23, PHPT1, UBALD2, ZFYVE21, XRCC3, COQ8A, TCERG1, CIART, UNG, LENG1, MTMR12, SP1, MAF1, CAMTA1, COPZ1, METTL17, KHSRP, SPIC, IFT27, DERL3, NRL,
DCAF11, ILF2, SEL1L, FDFT1, TYK2, VCP, PROSER3, HSPB6, ABHD2, CNOT3, ACTL6A, MSTO1, SPAG7, DCUN1D4, TICRR, GLRX5, SMARCD2, KLHDC10, RFWD3, CFAP43, SLX1B, SLX1A, BOLA2B, BOLA2, ZNF654,
CGGBP1, MTRNR2L2, ATP5MC1, KAT7, HSP90B1, PODNL1, DCAF15, SHC1, CKS1B, RECQL, GOLT1B, JUP, TUBB4B, SLC25A25, NAIF1, BOLA2-SMG1P6, MSMO1, IARS1, SLC25A42, RRP9, PARP3, MTMR4, ABCB8, NCDN, KIAA0319L,
XAB2, ZNF76, SRGAP2, RUMY1, ANKHD1-EIF4EBP3, ANKHD1, RBM42, AGPAT5, STT3A, LRCH4, FBXO24, HNRNPL, SLC45A4, TEDC1, KCTD7, ISOC2, HINT2, ARMC1, RAP2A, CKS2, IVD, MORN4, TCF19, CCHCR1, MYH10,
CEP41, TRAF2, ZNF555, ANP32E, KDM4A, TESK2, PRKCZ, RUMY3, CYP3A43, PIP4P1, GATAD2A, ETV5, ZBTB5, PPP6R3, KANSL1, AP3M2, CENPF, H2AZ2, SNRNP25, POLR3K, SARNP, ORMDL2, DNPEP, HBP1, OSCP1,
SRGAP2C, RUMY2, HOMEZ, SDF2L1, DDX49, COPE, KAT6B, FLAD1, AP2A1, HACL1, BTD, RAB3A, FAM204A, TBC1D10B, NEMP1, MYL11, NFATC2IP, F11R, KPNB1, CALR, TULP3, YJU2, MPND, CNEP1R1, SSX2IP,
CANX, TMEM217, TBC1D22B, SSR3, RNF5, IMMP1L, ELP4, AGPAT1, ACAP2, PDK2, ZNF691, NFE2L1, CDKN3, ZNF595, TMX2, MED19, HSPA5, MANF, RBM27, SPTLC2, LRRC45, CENPX, TMEM53, ARMH1, TOMM40,
GBF1, NUMB, UGT2B15, HGS, ARL16, CENPA, NDUFS7, CYB5B, SRGAP2B, RUMY4, EFCAB6, SPRTN, EXOC8, PWWP2A, MED24, RBM14-RBM4, RBM14, PSMD4, PABPN1, YIF1A, FBXO16, ACKR4, HYCC1, PCYOX1L, CEP131,
SPSB3, GSK3B, WDCP, GRK6, CNPY3, SNRPF, RASSF7, LMNTD2, DNAJB5, NGDN, EIF4A1, LRRC36, PICK1, RRBP1, GPR137, GATAD2B, FRYL, ZBTB3, POC5, DDX39A, PHB1, ATP5IF1, GSTO2, WWP1, CASC3,
ZSWIM3, ACOT8, PPP2R5E, MTFR2, SIN3A, MNS1, NF2, HYKK, AK2, RAB40B, PAN2, MAP3K3, RBX1, OS9, NUDT2, KIF24, RBM17, TBCB, POLR2I, PNPO, ZBTB9, TMEM205, CCDC159, TRIM45, EMC9,
DNAAF3, UGT2B10, RCL1, CIC, PAF1, HOOK1, ZBTB18, PANK2, YBX1, TOM1, ZNF564, BCAS3, DDA1, STK32C, CYLD, PRMT1, GOLGB1, TMPO, NUDT16, ZBTB20, DROSHA, CDC25C, C5orf22, ECT2, STIL,
FAR1, TMEM160, INTS10, DCAF7, ATG9A, ANKZF1, KCNAB2, ARHGAP19, LRRC27, GOLPH3L, H2BC12, H2AC12, EXOC4, STARD3NL, PAIP2B, KBTBD8, WDR6, PSAT1, CHCHD3, ANKRD39, TROAP, LOC101927572, ALKBH6, ASF1B, PDIA4,
HMGCS1, PIN1, SAXO6, CKAP5, FAM117A, STK40, RERE, TSACC, CCT3, CHLSN, RTN4IP1, QRSL1, PCLAF, AIRIM, LIN52, ALDH6A1, TMEM218, UGT2B28, FHIT, NDUFB3, HYCC2, SPRYD3, USP1, TNRC6B, ACTN1,
BRIP1, NDUFS8, CABIN1, MTOR, PDXP, TIMM44, CHD6, INCENP, WDR25, WARS1, USF3, MYH14, CDR2, ABL1, ARL17B, ARL17A, ZMYM2, BUB1, RNF181, RMI2, KLF6, CCDC77, RAB4B, KMT5C, SRP9,
PER3, RAD51B, SIVA1, SENP2, RUFY1, SACK1D, SHBG, FXR2, PMF1-BGLAP, PMF1, PPP6R1, ZNF574, PRRC2B, FRMD5, GLYATL1, PPWD1, CENPK, DPH2, ZSCAN20, WBP1L, PPP2R5A, ACBD4, ENSA, CFAP90, INPP5B,
ZNF774, ANKRD26, NUDCD2, HMMR, VPS35, JPT2, EEF1E1, SRI, SHKBP1, ADD1, LZTFL1, C10orf143, THOC3, ZMYM5, ANAPC5, RAB35, CCDC30, PPM1K, TCTN3, CGREF1, ZSWIM1, OGDH, TBCCD1, GTF3C5, DNAJB11,
POLD2, FER, GTPBP6, LAMTOR4, ZDHHC16, EXOSC1, RBM4, MAGI3, TMEM161A, SLC2A8, GID4, ATPAF2, MVK, PRPF40A, ARL6IP6, RHOH, WBP1, L3MBTL2, RUVBL1, RNF103-CHMP3, RMND5A, GET3, PRDM2, CREBRF, IP6K1,
DYNLL1, YJU2B, TRIM49D2, TRIM49D1, PC, RAB8A, MIIP, KDM3B, TTLL5, SETD3, MOSPD3, ERG28, CCNK, ZNF8, HNRNPA1, FEZF1, CBX5, ANP32A, GLO1, MRPS30, FDPS, SMARCA2, BPGM, ERICH1, MTHFD1,
PRMT5, NARF, JPT1, CCDC61, ZKSCAN5, RAP2B, MCM10, HNRNPUL1, XRCC5, SCOC, PTBP1, HNRNPAB, YIPF4, TOMM40L, RPLP0, NAP1L4, KMT5A, WIPI1, TRAPPC9, SAXO2, HMGB2, FAM111B, EFL1, IBTK, GLCCI1,
TRAFD1, EPB41L1, LCMT1, ADGRL1, OGFOD1, NUDT21, CYP2R1, C9orf85, ABHD17B, E2F1, SLC24A4, ZNF57, VEZT, FGD6, CYTH2, MAGI1, STK11, RPL13A, MCM5, GNA12, MVD, DDX50, RFX2, MARCHF2, HYDIN,
WHAMM, RABL3, KDSR, GTF2E1, AGFG2, SESN3, PGAP2, NUCKS1, FDXR, ZNF44, MOK, LAPTM4A, UBE2T, RAB11B, ELAVL2, CTNND1, CNOT6, RNF34, CREB3L2, UBE2I, LUC7L2, SYVN1, EZH2, ETF1, MXD4,
LRIF1, UBP1, RCN2, FBH1, ANKRD16, METTL13, MTR, HMGCR, REEP6, PCSK4, WDR89, LRIG1, KANSL3, HSCB, CHEK2, ELAC2, BAZ1B, ERI3, CKAP2L, PAK4, AP3B1, WASHC2C, TXNDC16, GPR137C, FICD,
WDR45, DDT, TANGO2, ARVCF, TJP3, PPP1R3F, EFCAB14, SLX4IP, E2F6, KANSL2, PACSIN2, KIF1B, WASHC2A, TEF, NPC2, ISCA2, IP6K2, SPC24, CENPM, LMAN2, ING1, TMEM97, TCF3, PHKG2, MXD1,
LAMP1, TRAPPC6A, NDUFA2, IK, BLOC1S3, RBM15, ZNF141, KRT4, H2BC11, H2AC11, DCTN4, ARHGEF10, NUDC, H2BC13, H2AC13, KCTD9, CDCA2, MSANTD4, PNN, PGBD4, FAM32A, EMC7, CEP164, RNF26, TPCN1,
MRPL45, DRC10, INTS4, RPS6KA5, DGLUCY, PCF11, BLM, HEXIM2, SELENOF, HS2ST1, H2BC15, H2AC15, ZNF724, NR1D2, NKIRAS1, RER1, MORN1, ATP6AP1, FAM222B, ANAPC15, MYH11, HAGH, FAHD1, PLS1, RIMOC1,
ZNF718, ZMAT2, LMAN2L, MAP3K13, HLTF, TADA2B, CCNL2, CFAP184, UFD1, HSF2, E2F8, DGCR8, CDH7, CDC45, PPP2R1A, MLH1, EPM2AIP1, SRPRA, TSLIG1, WWOX, RBBP4, ATF6B, VIRMA, PIK3R3, CCDC102A,
ASL, INO80C, ZNF493, MFAP3L, MB, CDKN2D, RBM48, PEX1, POLR2J3, HEXA, UVRAG, GGPS1, ATP6V1G1, ARID4B, RPA2, HAPSTR1, KIF18B, GRM4, PABIR1, NUDT16L1, BBS12, WFS1, OTOR, STEAP2, PRADC1,
CCT7, ZFAND2A, UGT2B11, RPAIN, NUP88, NDUFAF2, ERCC8, DUSP7, TK1, NLRC5, ZNF492, SIRT2, NFKBIB, ZNF367, ORC2, INTS3, SSTR5, MRPL37, IFT140, FOXJ1, CYB5R5, CRAMP1, C22orf39, PLEKHH3, SLC25A28,
COX14, CCDC66, TRIM68, SPOP, FBXO8, CEP44, ZNF688, TSLIG3C, TPRN, IGSF9B, TLE4, RNASET2, ZNHIT1, PLOD3, MIER1, HIBADH, DNAI4, CNNM3, TRIM35, STARD4, PTK2B, OSBPL2, NMT1, DHODH, DCAKD,
PLAG1, NBR1, DMXL1, CHCHD7, CCNB2, TTBK2, OXNAD1, DPH3, TMEM38A, TMBIM6, SMIM7, HHIPL1, CCDC85C, TSPAN31, MNT, TMT1A, WBP11, TECPR1, IDI1, C12orf60, NSDHL, CETN2, MCM3, HSPH1, H2AX,
DCBLD2, CYCS, CYB5A, AKTIP, YPEL1, VBP1, GDF5, CHAF1A, CEP250, PLPBP, NEK2, SCAI, MRAS, PSMA5, PRR13, HSPE1-MOB4, HSPE1, HSPD1, ASPM, ZSCAN18, CALR3, C19orf44, RSU1, CEP20, BAHCC1,
KCTD2, ATP5PD, YWHAQ, RNF13, COPS4, SS18L2, SEC22C, HINFP, TUBA1A, ZWINT, GIPC1, CFAP20, UMAD1, NCK1, WDR81, RELN, CCDC12, CAT, HJURP, SLC22A10, HMGB1, SF3B5, PIMREG, TTC21B, SWSAP1,
E2F3, MSH5, MEGF9, FAF1, SOX4, NUDT3, NABP2, ZNF875, RRM2, DHRS13, ZBTB37, TPRG1L, C16orf95, ABCA3, SARS2, MRPS12, EPS15, CNNM2, GMPPB, ELOC, SHPK, CTNS, ASCL2, RSPRY1, PSME3IP1,
COQ7, ESCO2, CRY1, PHF12, WDR62, UBE2S, THAP8, PPIA, TPGS1, PDE6D, NXT1, LSM4, COPS7B, PDCD4, HEMK2, MPHOSPH8, SYT7, ZDHHC12, ROGDI, FLYWCH1, TBL3, SGMS1, NCAPD2, MRPL51, CHMP7,
MYPN, SLC39A6, NEU1, LAMTOR1, DICER1, PRDM10, PARD6B, DOC2A, RAPGEF1, TPR, PPM1B, ODR4, SFPQ, MEMO1, GCDH, BRCA1, TIMM17A, GTF2IRD2B, NFATC4, MRTFA, GGCT, DDTL, CCNF, TRMO, TIGAR,
LMCD1, DNAJA3, PDP2, KLF9, AKAP13, AKAP8, PYCR2, PCNX3, FHIP1B, CEP192, RHPN1, SLC26A2, PPP1R7, PASK, SPC25, MICAL3, VPS4B, SAP130, ZSCAN32, ZNF174, PI4K2A, UQCC5, POLD4, POGLUT2, BIVM,
OARD1, NFYA, MON1B, IER5L, FAM86B1, ESR1, EIF3F, CDC20, SUGP2, ARMC6, TXNIP, SMIM12, PLA2G4B, TTF2, TSPAN33, TRNAU1AP, ITGB3BP, EFCAB7, PGD, KAT5, SUN1, SELENOI, RBBP8NL, ADGRF3, RGMB,
MYH9, DNAH2, MORF4L2, ST3GAL3, SLC25A19, RBMXL1, POU2F1, KYAT3, CUTA, ATF7-NPFF, ATF7, SNX10, ZNF785, SLBP, PRPF8, PPARGC1A, ADI1, ACTN4, NAGPA, FANCF, THAP9, SEC31A, RAD54L, PPOX, ING5
